# Robinow Syndrome

Organism: Homo sapiens
Source: DisGeNET, curated associations
Class: Disease or Syndrome

Associated genes (4):
- WNT5A (Wnt family member 5A): score 0.85; CTD, ORPHANET; 1 papers
- DVL3 (dishevelled segment polarity protein 3): score 0.54; CTD, ORPHANET; 1 papers
- DVL1 (dishevelled segment polarity protein 1): score 0.53; CTD, ORPHANET; 1 papers
- FZD2 (frizzled class receptor 2): score 0.50; GENOMICS_ENGLAND, ORPHANET; 2 papers

UMLS: C0265205
